Organism: Mus musculus
Source: miEAA, miRWalk GO mature

microRNAs (23):
mmu-let-7b-5p, mmu-let-7d-5p, mmu-miR-124-3p, mmu-miR-136-5p, mmu-miR-149-5p, mmu-miR-15a-5p, mmu-miR-17-5p, mmu-miR-181a-5p, mmu-miR-223-3p, mmu-miR-24-3p, mmu-miR-26a-5p, mmu-miR-297a-5p, mmu-miR-301b-3p, mmu-miR-30a-5p, mmu-miR-324-3p, mmu-miR-33-5p, mmu-miR-340-5p, mmu-miR-362-5p, mmu-miR-425-5p, mmu-miR-541-5p, mmu-miR-758-3p, mmu-miR-7b-5p, mmu-miR-9-5p

microRNA set: GO0030139 endocytic vesicle
